meiotic chromosome condensation
Dictyostelium discoideum, Gene Ontology annotations

Compaction of chromatin structure prior to meiosis in eukaryotic cells.

Identifier: GO:0010032
Synonyms: chromosome condensation involved in meiotic cell cycle
Parent terms: is a chromosome condensation; is a chromosome organization involved in meiotic cell cycle
Aspect: biological process
Evidence codes: IBA biological aspect of ancestor

Genes annotated directly (3):
- DDB_G0278701 (condensin-2 complex subunit D3): involved in, IBA
- DDB_G0291894 (hypothetical protein): involved in, IBA
- DDB_G0293984 (condensin-2 complex subunit D3): involved in, IBA
